Organism: Homo sapiens
Source: DIANA-TarBase v9

Targets supported by PAR-CLIP (85):
ADNP AEBP2 AEN ANKRD13C ANKRD17 ATXN7L1 BCL11A BRMS1L BTBD10 CALB1 CAND1 CCNE1 CHEK1 CHIC1 CKAP5 COBL CREB1 CRIM1 DCUN1D5 DDX17 DIAPH1 E2F5 ELAVL2 EPHA2 ERBIN
EXOC6B FASTKD2 FMR1 FOXJ3 FSAF1 GAN GOLGA7 H1-10 HECTD2 HIF1AN HMGA2 HSPA8 IRF2BP2 LMNB1 LRP2 MBNL1 MSL1 MT-CO3 MT-ND5 MTF2 MTHFD1 NAP1L1 NECTIN1 NR2C2 PALS1
PANK3 PDIK1L PLD2 POC1B-GALNT4 PTDSS1 PTEN PTPN4 RABEP1 RBPJ RPL6 RRM2B S1PR3 SF3B2 SH3GLB1 SLC25A38 SMARCAD1 SOX11 SPOPL SRSF11 SRSF6 STAG1 STK4 TCERG1 TET2 TGFBR1
TMCC1 TOB1 VASH2 WEE1 WWTR1 ZBTB10 ZBTB20 ZC3H12C ZNF148 ZNF827

microRNA: hsa-miR-520e-3p
